Organism: Mus musculus
Source: Enrichr library Allen Brain Atlas
Set type: genes expressed above or below the brain average in a brain structure
Resource: http://www.brain-map.org/

Up-regulated or higher (301):
Abca13, Accs, Acer3, Acoxl, Adcyap1, Adi1, Adm, Afm, Ahnak, Aimp2, Aldh2, Alkbh3, Alppl2, Ar, Arhgap6, Arl6, Arpc1b, Arsk, Asb4, Atf3, Baiap2l1, Baz2b, Birc5, Bsx, Btn1a1,
C10ORF128, C17ORF104, C19ORF43, C2, C2ORF49, C2ORF68, C3, C3ORF52, C6ORF211, C8ORF37, Cacng1, Calcr, Calcrl, Calr3, Cartpt, Cav1, Ccl24, Ccn4, Ccnb1, Ccne2, Cd5l, Cd86, Cdc42ep5, Cdk20, Cenpo,
Cetn3, Chpt1, Chrdl1, Chrm5, Chst7, Cideb, Clcc1, Cln3, Cmklr2, Cnn1, Col5a2, Crebzf, Crip3, Cst11, Ctsz, Ctxn2, Cul7, Cxcr1, Cpn1, Cyp26a1, CYP4F22, D2hgdh, Dapl1, Ddx47, Degs2,
Derl2, Dmwd, Dnajc16, Dnase1, Dnase2a, Dock7, Dpm3, Dpysl5, Dusp19, Edem1, Egf, Elovl3, Eml6, Emp3, Enkur, Eno4, Entpd1, Epx, Exoc6, F3, F8, Fah, Fam178b, Fam76b, Fars2,
Fbln1, Fbxo32, Fbxo8, Fcer1g, Folr2, Foxb1, Foxs1, Frg1, Fzd5, G3bp1, Gabrq, Galnt13, Gast, Gfpt2, Ghrhr, Gnas, Gpc4, Gpr156, Gpr174, Gpr22, Gpr35, Gpr4, Gpx3, Gpx7, Gpx6, Grap2,
Grin2d, Gucy2c, Gzmk, Hadh, Hdc, Hemgn, Hes7, Hfm1, Hhat, HIST1H2BI, Hook3, Hoxd10, Hyal1, Ikzf1, Il13ra1, Il1rapl1, Il20rb, Il24, Il6ra, Impa2, Ints8, Isl2, Itln1, Katna1, Kdm4b,
Kera, Kif18a, Kif18b, Klkb1, Krt14, Lmbr1l, LOC102723899, Lox, Lrtm1, Ltbp2, Lztfl1, Mael, Magel2, Maob, Mctp1, Me2, Med27, Mep1a, Miox, Mkrn1, Mme, Mogat2, Mpo, Mpzl2, Msi1,
Msrb2, Mthfd2l, Mtmr10, Muc13, Mybpc2, Myh7, Myl12b, Myoz1, Nfil3, Nipsnap3a, Nkpd1, Nlrx1, Nup155, Nup43, Nupr1, P3h1, Panx3, Parvg, Pawr, Pcbd1, Pcsk1n, Pdia5, Pdik1l, Pdilt, Peli2,
Pgm1, Pilra, Pla1a, Plac1, Plxnc1, Pmch, Pold2, Postn, Pou2af1, Prr5, Prss50, Psmg2, Pts, Rassf6, Rbm11, Recql5, Reg3g, Retn, Rfwd3, Rfx1, Riok1, Ripk1, Rnase9, Rnf128, Rnf135,
Rnf139, Zfp36, Rnf170, Rnf38, Rnf40, Rpl12, Rpl37, Rps6kb2, Rras2, Rsu1, Rufy4, Rwdd2b, Ryr3, S100a6, Sardh, Sec31b, Sell, Sema4a, Serping1, Sft2d2, Shisa2, Shq1, Siglecl1, Sla2, Slamf1,
Slc15a2, Slc17a2, Slc18a2, Slc33a2, Slc35e4, Slc5a11, Slc5a12, Slc5a2, Slc6a6, Slit2, Smad2, Smc5, Smpd2, Sncaip, Sox11, Spaca7, Spag11b, Supt7l, Sytl4, Tac1, Tbrg4, Tgfbr1, Tigd3, Tm9sf4, Tmem161b,
Tmem165, Tmem204, Tmem209, Tmem38b, Tmem53, Tmem97, Tmprss11d, Tmub1, Tnfrsf11b, Tnfsf8, Trib3, Trim56, Txnrd2, UGT2B28, Usp16, Vma22, Wdr55, Wfdc1, Wif1, Zbp1, Zc3h12d, Zcwpw1, Zg16, ZNF267, ZNF658

Down-regulated or lower (300):
Abcc10 Abcc5 Abcg1 Acad11 Acox3 Actr8 Adamts16 Adck2 Adgrl1 Aip Aldh5a1 Por Arid5b Asprv1 Asxl2 Atad3a Atp2b2 Atp5mc3 Atp6v1e2 Atxn2 Bckdhb Bicd1 Borcs8 Bsn C14ORF169
C18ORF8 C1ORF131 Cacng2 Ccdc87 Ccdc91 Ccdc92 Cct3 Cct5 Cdan1 CDK11A Cdk8 Cenpc1 Cep295 Cip2a Cited2 Cldn17 Cldn18 Clpp Cplx1 Cpne8 Crebbp Cse1l Dcun1d3 Ddhd2 Ddx10
Dffb Diaph1 Dis3 Dmxl1 Dnajb14 Dph1 Dync2li1 Ecscr Emp2 Entrep2 Evi5 Extl2 Ezh2 Fabp2 Fam135b Fhip2b Flvcr2 Foxi2 Frs2 Fut9 Fxr1 Gadd45a Gak Galr3 Gde1
Gna12 Golga1 Gopc Gpatch1 Gria3 Gtpbp3 Haao Hagh Hfe Higd2a Hnrnpr Hps3 Hspbap1 Hspd1 Hspe1 Ier5l Igfbp2 Il18rap Il4ra Immt Impa1 Ing1 Insig2 Ints5 Ipo7
Ipo8 Irak3 Ireb2 Jak2 Jsrp1 Kcna1 Kcnab1 Kcnj12 Kctd2 Kctd3 Rbp2 Khdrbs1 KIAA0226 KIAA1279 Kif3c Klf14 Klhdc1 Klhl17 Klhl4 Krt12 Dld Letm1 Lgals2 Lgi1 Lgsn
Lin52 Lin7b Llgl1 Lmtk2 Ly75 Magi3 Map1lc3b Map2k7 Meis2 Mettl1 Mob4 Mrpl21 Mrpl3 Mrpl49 Mrps26 Mrps27 Msh3 Msl1 Mtg1 Mtif3 Naa30 Nat10 Naxd Nckipsd Ndufa2
Ndufa9 Ndufb11 Ndufb6 Nek9 Neo1 Net1 Neu1 Nfe2l1 Nfkbid Ngrn Nipa1 Nit1 Nploc4 Npm2 Nptx1 Nsmce3 Nt5m Nudt19 Nup188 Nup62 Nup85 Ormdl2 Park7 Pcdhb6 Pdcd2
Pdhb Pds5a Pdss2 Pdzd2 Pgap4 Pigb Pigq Pip4k2b Pla2g4e Plekhg3 Plekhg4 Plin4 Plxnb3 Pnoc Polg Polr1e Pom121l2 Ppm1l Ppp1r37 Ppp2r5e Ppp4r4 Ppp5c Ppp6r3 Prdm10 Prkag1
Prpf39 Psme2 Ptgfrn Pwwp2a Qrich1 Rab10 Rab11fip2 Rab39b Rapgef1 Rassf3 Raver1 Rdh11 Rdh14 Relch Retreg3 Rhob Rhot2 Rimkla Ripor1 Rnf157 Rnf217 Rnf220 Rnf25 Rtn3 Rtp1
Safb2 Sanbr Saxo6 Sbsn Scn8a Sgcb Shisa6 Sin3b Slc25a16 Slc6a17 Smarcal1 Smc3 Smchd1 Snrpd1 Sparcl1 Spata6 Spin1 Spry3 Spsb3 Sra1 Srgap2 Srm Srpk1 Stam Star
Stim2 Rp2 Stmn2 Tank Tbc1d5 Tesc Timm44 Tlk1 Tmem14a Tmem170 Tmem35a Tmem41a Tmx4 Tpd52l2 Tprg1l Trappc1 Trappc3 Trim10 Trim35 Trpv2 Tshz1 Tsks Ttll4 Uba3 Ube4b
Ubn1 Ubqln4 Ucn Ufm1 Upk1a Uros Usp31 Usp44 Usp47 Virma Wdfy1 Wdr64 Wdr7 Xk Xtbd1 Ykt6 Zbtb6 Zfp112 Zfp329 Zfp385b Zfp553 Zfp775 ZNF597 ZNF839 Zswim4

Gene set: mantle zone of THyB-P
